Organism: Mus musculus
Source: Gene Ontology annotations
Aspect: biological process
Evidence codes: IEA electronic annotation; IGI genetic interaction; ISO sequence orthology

Genes annotated directly (5):
- Htr2c (5-hydroxytryptamine (serotonin) receptor 2C): involved in, ISO
- Drd5 (dopamine receptor D5): acts upstream of or within, IGI with Drd1 PMID:11823893 | involved in, IEA
- Htr2a (5-hydroxytryptamine (serotonin) receptor 2A): involved in, ISO; IEA
- Drd1 (dopamine receptor D1): acts upstream of or within, IGI with Drd5 PMID:11823893 | involved in, IEA
- Grin2b (glutamate receptor, ionotropic, NMDA2B (epsilon 2)): involved in, ISO

GO term: sensitization
An increased in a behavioral response to a repeated stimulus. For example, a shock to the tail of the marine snail Aplysia, to which the snail responds by withdrawing its gill, will result in increased gill withdrawal the next time the skin is touched.
Identifier: GO:0046960
Parent terms: is a nonassociative learning
